Set: Lymphomatoid Papulosis
Species: Homo sapiens
Database: Enrichr library DisGeNET
Set type: genes associated with a disease
Resource: https://www.disgenet.org

Genes (24):
ALK, CCR3, CCR4, CD8A, CXCR3, CXCR4, FCGRT, HLA-DQB1, IL10, IL1A, IL1B, IL1RN, IL2, IL4, INS, IRF4, KIT, NCAM1, NPM1, PDGFRA, PDLIM7, TNFRSF8, TNFSF8, TYK2
